# positive regulation of neuron migration

Organism: Drosophila melanogaster
Source: Gene Ontology annotations
Aspect: biological process
Evidence codes: IBA biological aspect of ancestor

Any process that activates or increases the frequency, rate or extent of neuron migration.

Genes annotated directly (1):
- CG33111 (uncharacterized protein): involved in, IBA

Identifier: GO:2001224
Synonyms: positive regulation of neuron chemotaxis; positive regulation of neuronal migration
Parent terms: is a positive regulation of cell migration; is a regulation of neuron migration
Regulates: positively regulates neuron migration
